Transcription factor: GRHL2 (grainyhead like transcription factor 2)
Species: Homo sapiens
Database: ChEA3, ReMap ChIP-seq library
Content: genes near the strongest ChIP-seq peaks of the factor, merged over experiments

Putative targets (1450):
OMP ZFP36 MIR4530 PLEKHG2 MYO7A CAPN5 MED29 PAF1 JUP P2RY2 TNS3 S100A10 MIR661 LAMA5 HEXIM2 HEXIM1 HNRNPL NIBAN2 IER2 STX10 P2RY6 RPS16 SUPT5H PLEKHF1 ERLN
TRAF4 SERTAD1 RHOV LINC02038 BAIAP2 BAIAP2-DT LINC00592 LINC02874 LAMA5-AS1 TUFT1 TLCD1 SMIM5 PRX LINC00111 RPS21 MIR554 SERTAD3 ECH1 NEAT1 NEK8 IL40 RNU6-384P ITGA3 TMC6 WNT11
PGS1 LINC00963 PLCD3 RN7SL236P HM13-AS1 UBC TSKU KRT7 TMC8 SNORD4B MIR5684 MIR23A ACBD4 MIR27A MIR6827 MIR24-2 SNORD42A METTL27 ID1 RN7SL391P SAP30BP RECQL5 KRT80 RARG TNFRSF1A
MIR5188 CASTOR1 TFAP2A C19orf33 SNORD4A ARHGEF19-AS1 LTBR TMBIM1 HSPB1 JUNB TRIP10 MIR3193 GPR108 S100A16 MIR6513 ZMYND8 SOCS3 TNFAIP2 DEAF1 MIR6791 BMF LINC00677 HIPK4 MYH9 MAL
TECR ACTN4 MIR5689HG NANOS3 P3H4 LINC00518 NECTIN4 S100A14 VPS18 FKBP10 SCNN1A CDC42EP1 SNORD42B UBAC2-AS1 UBAC2 CANT1 CRABP2 SLC48A1 VSTM2B MIR639 DNAJB1 CAMK2G RPL23A HM13 OVOL1-AS1
BMF-AS1 KLF6 MIR5689 SDC4 KRT7-AS OVOL1 BCL3 ZNF750 MARK2 LINC02004 FAM131C MIR4669 FASN ITPRIP ADGRG1 LINC01970 RAB34 MIR6787 TAGLN2 CXXC5-AS1 PLAU MIR6734 CSNK1D KRT86 AHNAK
AMOTL2 CDC20 SYNGR2 STK11 S100A9 ELOVL1 CDC42BPG RAPGEF3 S100A1 LINC01303 TMA7 CCDC51 METTL25B ABHD11 SACK1A LINC01629 ISG20L2 KRT19 MALAT1 ARHGEF19 RN7SKP9 ATRIP WBP2 SLC16A3 C3
MIR8085 BICDL3P TFAP2A-AS1 ERRFI1 KRT15 SBNO2 TEX44 CXXC5 KLHDC9 PNKD SFN AAMP NHSL3 CSRNP1 CGN UNC13D PLEKHG6 AP5B1 UPK2 LAD1 LGALS3BP BHLHE40-AS1 PLXNB1 NBEAL2 SH2D3A
HES1 CBLC MIR4505 ANKRD2 BCL9L RNF208 MIR6822 DDX47 RN7SL265P NDOR1 TMEM203 TNNT2 RTL10 TPRN GNB1L S100A13 FRMD8 BHLHE40 LINC02255 MIR612 TEAD3 NDST1-AS1 NDST1 CCDC12 RN7SL215P
CYSRT1 MIR4738 UNK ALDH3B1 ST14 RN7SL356P ITGB4 H3-3B RNU6-450P SULT2B1 CALML3-AS1 TSPAN1 IRF2BPL RN7SL566P SPINT1-AS1 CHTOP LINC01348 MIR6510 MIR6796 ABALON RN7SL688P S100A12 RNF224 NKILA SLC25A45
SPINT1 EPHA2 ELF3-AS1 MIR21 RNU6-993P TGM2 B4GALT1-AS1 RINL SDC1 PRDX2 PAK4 CALML3 TMEM184A WWC1 SLC61A1 B4GALT1 EVPL LINC00184 IQCJ-SCHIP1-AS1 RNU6-497P CD9 TREX1 PMEPA1 CRIP2 PPP1R14A
CCDC57 MIR6881 VAV1 MPZL2 MRPL24 TACSTD2 GIPC1 ANKRD13D KMT2B NDUFS8 TJP2 HEXB LMNA RNU6-927P ESRP2 PADI3 EPN3 BCR ENC1 UNC93B1 GUCY2EP C1orf116 IRF2BP2 POLR1G PPP1R13L
SEC14L5 MEX3A MIR4492 RNU6-563P SSNA1 ANAPC2 ZACN LINC01132 NXT1 RHOD PFKFB2 PELATON RN7SKP145 BCL2L1 PTPRF ARHGAP30 MAP3K14-AS1 SRP68 MIR7113 LITAF ANXA2 NCCRP1 MIR6773 KCTD14 GPR78
MIR7111 GRK2 SPNS2 S100A2 STX1A ELF3 TINF2 CFAP45 YIF1B KRT78 MIR4259 CCDC80 SLC34A3 MIR4691 LINC02028 DRC10 RHOF EEIG1 TPCN1 TMEM80 ZBTB7B RN7SL473P LINC01431 PLA2G15 KRT18
RN7SL600P DCST1-AS1 CFAP58-DT PGLYRP4 CST6 LINC01089 KRABD1 S100A11 COMTD1 CD55 AFAP1 SETD1B CFAP58 SEMA4A PKP1 GALNT12 TGM1 C6orf132 SMARCD2 NHERF1 DLGAP1-AS2 TM4SF1 MIR3615 SIAH2-AS1 DCST1
DCST2 TM4SF1-AS1 RPL10A RNU6-1306P LINC02870 RN7SL575P PRSS8 MRPL33 LINC02288 DRAIC MIR6747 KRT8 ALDH1A2 LINC00479 CCDC85C MAPKAPK3 PIM3 TSPAN14 CABLES2 PYGB PERP CISH POLD4 PROCA1 TBC1D10A
GALR2 LIPC-AS1 CNNM4 LINC00112 GASAL1 BLVRB EPS8L2 CCND1 EIF1AD RARA DDIT4-AS1 AHNAK2 BANF1 LINC00880 ADAM15 TUBA4B SIAH2 CLCF1 C15orf62 PLEKHG3 MPZL3 PLEKHA6 LINC01165 ESRP1 RN7SL619P
FKBP2 CCDC9B C1QTNF1 CBX4 S100A3 KCNK6 S100A4 PLA2G6 MAFF ADAMTSL4-AS1 NAIF1 SLC25A25 ITGB7 CRIP1 PPL UPP1 SPTBN4 MIR6076 CDCP1 SSH3 LIPH PTTG1IP MIR5092 LINC01485 PPP1R15B
RN7SL798P TALDO1 PIEZO1 RN7SKP239 IL34 ERBB3 MIR181C LRRC32 EMP1 MIR3165 FTSJ3 MIR181D STK40 MTSS2 QSOX1 RNF19B PRPSAP1 RNU7-124P RNASEH2A PPP1R14B SLC2A1-DT TMEM134 PLXNA1 CLDN6 S100A5
SPATA32 ABLIM3 PHLDA3 RN7SL499P SLC2A1 GZF1 DLGAP1-AS1 THOC6 HCFC1R1 PRCC LGALS2 RNA5SP44 TNFRSF12A TRERNA1 PHGDH DDIT4 IGFL1 ANKS6 WNT7B MIR6821 ACKR2 CLDN9 MARCHF10 EHD1 RNU2-4P
SMAD7 ZC3H12A FLNB LITATS1 HIGD1A GALK1 PA2G4 SYTL3 TCIRG1 PMAIP1 USP2-AS1 RNU4ATAC15P USP2 MIR6732 MYCBPAP MCL1 GLB1L LINC00910 MIR6784 STK16 UBALD2 KLK6 POP4 IGSF9 MIR203A
RN7SL684P KCTD21 USP35 RN7SL713P RNU6-968P RNU5F-1 RNA5SP392 KCNIP3 SQOR PTK6 CEBPB-AS1 LENEP GRB7 MIR935 PSMC5 CD82 ZBTB32 JMJD7-PLA2G4B JMJD7 MIEN1 MGAT1 RALB MIR152 PEDS1-UBE2V1 PEDS1
CDK3 MYEOV LINC01273 CEBPB DENND2D KRT13 LRP11 CTNNBIP1 PLA2G4B CDHR2 TMEM270 MIR3620 COPZ2 SLC11A2 INPP5A LINC01447 MICALL1 MIR4450 LINC00885 TEDC1 PRR15L GUCA2A SPATA20 SP2 EPHB3
RNU4-84P SLC6A6 VEGFB VPS37B PPDPF PLCB3 PSMG3-AS1 SLC35F6 CENPA MGLL NEDD8 GMPR2 MIR4728 PLXNB2 S100A6 DIDO1 GPR157 GID8 LINC02410 TRIM47 NEDD8-MDP1 SCYL1 ESYT2 CFLAR YPEL3
PRSS36 DYNLT1 LTBP3 EHF NCOA3 SEMA3F ARID1A PLEC RHBDF2 SREBF1 PTPN14 SEMA3F-AS1 LINC01977 RN7SL346P GCHFR FLNA RNF222 SEMA4C CAPN2 EIF4A2 BFSP1 TBX6 SEMA4B MIR4284 ENTPD6
MIR4257 SNORD2 CLDN4 RNU6-20P GPBAR1 ABCB8 CYP11A1 PGAP3 KLF10 DSTN ARHGEF17 EMD RNU6-1137P CACNG6 TLR5 MIR6088 ANXA11 SYS1 SHC1 FAT2 CKS1B RABGGTA PSMG3 GDF15 MB21D2
NUAK2 MIR4258 TINAGL1 LRTOMT TLCD5 PRRC2B NUMA1 RNA5SP429 CITED2 AP2M1 RNU6-608P RPEL1 MIR6740 COL18A1-AS2 RAD9A MIR1248 SNORA81 BEAN1-AS1 RN7SL466P FLAD1 DEPP1 ENDOU MIR192 NR2F6 SLC3A2
ARL4D MTAP SNORA63 MIR194-2 SNHG1 EFNA1 CRYBG2 DNAJC4 RNU5D-1 SNORA4 PIK3IP1-DT CD7 MAFK PIK3IP1 SLC50A1 ABCC3 RNF44 THRSP MPL SNORD25 NAT9 MIR4758 C1orf35 SH3TC2-DT MIR205HG
DMKN MIR6814 SLC38A12 MIR6754 LINC00857 MIR6124 SH3TC2 UVRAG WWTR1-AS1 MESP2 SNORD26 RNA5SP496 PSCA HERPUD2 ATG9B LINC00887 CENPU RNU6-900P PLCD1 MIR365B RDH5 DVL3 SNORD27 MIR4725 ARHGEF10L
DVL1 INAVA COL18A1 CLBA1 MLLT11 CHI3L2 ST6GALNAC1 ADAMTSL4 DDB2 TENT5B RNU7-45P AIP MIR34A LGALS4 PROM2 ACOX1 MIR584 TNRC18 PDLIM2 SNORD66 SNORD28 TEN1-CDK3 TEN1 EPHA1 EXOC3L4
FAM131A ADIRF-AS1 EEF1G SYS1-DBNDD2 MB AGAP11 LINC00847 NFE2L1 SPHK1 EPHA1-AS1 SH3GL1 BCAM NT5C DPM3 MMRN2 ARHGEF4 CYB561 MRPS10 LINC00628 COL18A1-AS1 CITED4 JRK C8orf58 TIMP2 HEIH
GDPD3 INAFM2 C1orf56 PFKFB4 EFNA4 C1QTNF1-AS1 ARHGEF12 COQ8B ADIRF PRSS22 TMEM105 SNORD30 SYT7 MRPL55 STX3 TRAFD1 PRDX5 TRMT112 ITPKC MIR6823 LINC01840 C10orf55 LPIN3 UCN2 JUN-DT
GATAD2A SYNJ2-IT1 DUSP1 BAG3 CD63 LINC02481 SPINDOC MIR194-2HG SNORD22 LINC02356 RN7SL341P NR1D1 BICDL2 PADI1 PHETA1 LINC02289 PRICKLE2-AS3 RN7SL441P MIR6829 MIR6753 ARHGAP26-AS1 MIR378D2 GSTP1 KLK7 DUSP6
JUN DAGLA YOD1 CAPNS1 HOGA1 FBXO24 FCRLB DOP1B RPL26 MRPL12 MLPH LINC01094 ITGA7 LRCH4 BLOC1S1 IER5 CDH1 SLC7A6 AHDC1 RNA5SP233 NFKBIA TWF2 MIR711 USP43 SNORA1B
MIR205 MIR6808 ARF1 ZBED11 FBXL5 MIR6786 FAM3A MIR6887 C19orf47 SLC29A3 RN7SL14P ERN1 RN7SKP69 PLD3 CELSR2 CD274 MIR641 RNF223 MIR6752 ARHGEF37 RPL41 RBBP8NL PATZ1 ERBB2 CSNK1A1
VPS37C TIMM50 ZSWIM6 PTK2 MIR1204 NIT1 PFDN2 SLC25A10 PPP1R14D S100P CDK5RAP3 WWTR1-IT1 GUCA1A LINC02875 NRP2 TBX2-AS1 RNU6-1273P ABHD4 SYCN DSG2 IMP3 CNOT12 RAB25 CHIT1 DYNLT4
ZFP36L2 UQCRHL MALL MT2A S100A8 BTBD19 RBP1 MIR6504 OSM LINC01521 CHAF1A COL7A1 RNU5E-4P SRP9 PLK3 EZR-AS1 EMC9 SBSN RNU6-247P SH3GLB2 TRPT1 LINC01126 RNU5E-1 PHGR1 SCEL
LASP1 MXRA8 TUBA4A EZR PVT1 KLHL25 TBX2 ZNRD2-DT PYGO2 TUBB4B ZNRD2 CD44 MOGS MIR4729 NUDT22 PPM1M ESRRA ACTN1 RPL10 ACSF2 SPSB1 GCOM1 MYZAP IGFLR1 ACTN1-DT
RNA5SP89 RN7SL820P UMODL1 PRKCD SNX33 FXYD3 HK2 ADAM8 NKPD1 GRHPR PARD6B RIPK4 RFC4 MAP3K9 EIF4G1 PSME1 WBP1 RARA-AS1 MIR7703 CBR3 CCNP MRPL58 P4HB C3orf52 TMEM72-AS1
FBXO32 ZC3H10 DNAJB2 ARL16 RNU6-1105P SLIT2 CARD10 LINC01816 ESYT1 GLTP NADSYN1 DHCR7 LINC02205 ZNF341 RASSF4 ICAM1 LINC02310 IL38 PWWP2B SP6 RNU6-732P RN7SL704P MESP1 IGFL2-AS1 MST1R
MRPL53 HGS MIR4433B TAF1B NTN4 DPM2 CALML5 BNIPL SSPN BCL6 MIR4776-1 EPB41L4B HIP1R SH2B3 DSP PDGFA SH2D4A RNU6-227P RNU6-87P ARMC7 RPLP1 LINC00322 MIR3189 ERP27 MIR551A
DUS1L ELL ARHGAP40 RNU6-1180P PHACTR4 NAXD TXN2 GPR137 MLIP FRAT2 RNU6-951P FAM110C SAPCD2 TRIM56 GTPBP3 RMDN3 BHLHE41 ANO8 RNA5SP124 CCNO B3GNT6 CEP295NL FHOD1 RNF31 PNPO
SLCO4A1 EDN2 SP2-AS1 MAST4-AS1 RNU6-230P MIR4648 SERTAD2 ZNF697 AKT2 BLNK LINC00452 DDI2 LINC02453 PROSER2-AS1 MCIDAS SFTA1P MIDN DNAJB12 RNU2-56P KCTD2 CCDC88B NOLC1 LINC02354 FAM174B ID3
RNU6-362P BEST2 RNU7-195P OSBPL3 FAM89B MIR4489 CARD14 PSME2 LTBP2 PHF23 GPR39 GPR152 LINC01978 LINC01979 SLAMF9 EXOSC7 CLCNKB CATSPERZ UCP2 NSFL1C VGLL4 TPD52L2 MATN4 PITPNM1 ACP7
ARHGDIA CABP4 ZDHHC3 NDRG1 ZFYVE19 TNNI2 SLC39A2 TK1 LINC01836 KIAA0232 FAM53B HMGA1 CCDC9 ANGPT2 MAP7D1 AFMID GPR37L1 LYPD3 FITM1 DNAJC17 RAB10 PSENEN TRIB3 LSM10 SLC20A1
GAPDHS UQCC5 SNX20 DENND3 KRABD2 STRN MIR7155 TSC2 ITPRIPL2 BABAM1 ACP6 CCAR2 LURAP1 IKBKB TRAPPC3 GRHL2 AKIRIN2 IRF3 ITGB2-AS1 LINC01770 LINC00656 EIF2B5 GABARAP BCL2L12 MIR3127
U2AF1L4 INO80B-WBP1 NTHL1 DHRS3 SNCG LINC00454 INO80B RNU6-403P SLC9A5 MPRIP GUCA2B VWA1 SHISA5 MAB21L4 PAK6-AS1 CDK19 TMEM94 MANF SERPINE1 KLF5 MIGA2 PPRC1 TLR9 ZDHHC7 KRTCAP2
DAD1 SAP25 PAQR7 SIRPB2 MFSD2A SRMS CTSH LINC01353 GRAMD2B NT5DC2 LY6K ECE1 NTMT1 ABHD2 CYTH3 ZNF212 MAPK11 MIR6835 TRIM46 LINC00974 ABHD16B RN7SL709P KLK5 NOD2 LBR
CAPG ITGB8 NES SH2D6 MIR6750 LINC01800 CIRBP PSRC1 KRT79 DVL2 CSRP1 FAM187B RASAL1 TMEM278 PYM1 TMEM210 TGFA PACSIN3 MANSC1 NDEL1 PRCD H3-4 APOL6 MYOF ZMIZ1
RELA FNDC11 KIAA1671 LINC00482 SLC2A9 RN7SKP16 ANKRD65 MIR135B RNU7-80P CCDC186 MIR2110 KRTDAP LINC01354 TFEB IGSF23 TMEM132A PIP5KL1 ITGB2 HS1BP3-IT1 SNORA3B LGALS3 GSN-AS1 TAS1R3 ACTG1 LINC01983
VPS72 EID2 CDC42SE1 KIF2C RAB20 MCFD2 CLVS1 PIP5K1A FAM107A TRNP1 C1orf74 CCNE1 ZNF436 GREP1 GADD45B GABPB2 SAE1 RXRA CDKN2AIP ANXA9 EIF2B2 KCNN4 SPINT2 SHB AFDN
LINC01655 AFDN-DT ZC3H4 ALCAM MED8 CLDN3 UAP1L1 SLC26A11 PCDH1 MIR4427 TRIM17 SERINC5 ZNF436-AS1 SRSF3 SGSH SYT8 SZT2 JMJD4 ADGRF1 OVOL2 RNU6-470P SLC44A2 CDK2AP2 C9orf50 RNF225
RBPJL NT5DC3 MIR8073 PPP4C PHLDB2 NAA25 H1-0 ZDHHC5 WNT2B RIPOR3 ANKRD39 RNU7-179P SYNJ2 TMCC3 FMNL1 GPR87 CCNL1 ARRB1 MIR6769B LTBP4 DDX59 ZMIZ1-AS1 DLG1 PNMT CDC42EP4
ANKRD23 CASZ1 IKBKE CARINH LINC01714 LINC01619 CDR2L AP3D1 EID2B CDV3 LINC01679 APMAP LAMTOR2 LSR RARRES2 H2AC25 UBE2C DOT1L H2BC26 CCDST SPC24 ANKZF1 ANO6 ATG9A FXYD1
RNA5SP393 BTG1 ANAPC11 TET3 TMPRSS4 ACTR1A CATSPER1 ATP5F1D EPB41L1 SLC25A25-AS1 FOSL1 GCAT RNU6ATAC7P HDHD3 AGRN OXLD1 MIR4754 LIN37 ALYREF DAZAP1 MACC1 MON1A TEAD1 CCDC137 SLC17A9
ABCF3 MYD88 HPN-AS1 RNU6-195P FNTB IL36RN PBXIP1 PDXK YBX3 ZDHHC18 PCAT1 KCNK1 PTPRE MKNK2 LEPR DUSP12 IPO13 MIR4316 DLG1-AS1 RPS5 LEPROT FTH1 EHBP1L1 PNRC2 MTCL2
SNORA70 CHMP1B KAT8 OTUD7B TULP1 VDAC1 TNNI1 LRATD2 DLL3 ACAA1 CHMP1B-AS1 MIR200B B4GAT1 PPARD PTBP1 UBQLN4 SUFU TCAP PXMP4 ANXA3 SNORA3A AP4B1 DCLRE1B KIAA0513 TMEM123
RNU6-929P RNU7-113P MLXIP CIPC ASIC3 MSL1 ESPL1 NHERF2 TMEM109 WDFY2 RANGAP1 REPIN1 TNK2-AS1 IP6K3 PLGRKT STYK1 EIF2B4 SNX17 SH3TC1 NAPA TGIF1 PAK6 DGUOK-AS1 CREB3L4 ELP5
